positive regulation of hepatic stellate cell activation
Bos taurus, Gene Ontology annotations

Any process that activates or increases the frequency, rate or extent of hepatic stellate cell activation.

Identifier: GO:2000491
Parent terms: is a positive regulation of cell activation; is a regulation of hepatic stellate cell activation
Regulates: positively regulates hepatic stellate cell activation
Aspect: biological process
Evidence codes: IEA electronic annotation

Genes annotated directly (1):
- RPS6KA1 (ribosomal protein S6 kinase A1): involved in, IEA
